cyclic nucleotide catabolic process
Canis lupus familiaris, Gene Ontology annotations

The chemical reactions and pathways resulting in the breakdown of a cyclic nucleotide, a nucleotide in which the phosphate group is in diester linkage to two positions on the sugar residue.

Identifier: GO:0009214
Synonyms: cyclic nucleotide breakdown; cyclic nucleotide catabolism; cyclic nucleotide degradation
Parent terms: is a nucleotide catabolic process; is a cyclic nucleotide metabolic process
Child terms with annotated genes: cAMP catabolic process (6); cGMP catabolic process (4)
Aspect: biological process
Evidence codes: IEA electronic annotation

Genes annotated directly (1):
- CNP (2',3'-cyclic nucleotide 3' phosphodiesterase): involved in, IEA

Further genes annotated to more specific terms (10):
- PDE5A (phosphodiesterase 5A)
- PDE2A (phosphodiesterase 2A)
- PDE4C (phosphodiesterase 4C)
- PDE4D (phosphodiesterase 4D)
- PDE8B (phosphodiesterase 8B)
- PDE8A (phosphodiesterase 8A)
- PDE9A (phosphodiesterase 9A)
- PDE4B (phosphodiesterase 4B)
- A0A8I3PT58
- PDE4A (phosphodiesterase 4A)
